Organism: Mus musculus
Source: Alliance of Genome Resources disease annotations
Evidence codes: IEA electronic annotation; TAS traceable author statement

Associated genes (10):
- Mdfic (MyoD family inhibitor domain containing): implicated via orthology, IEA based on MDFIC (Hsa)
- Tie1 (tyrosine kinase with immunoglobulin-like and EGF-like domains 1): implicated via orthology, IEA based on TIE1 (Hsa)
- Erg (ETS transcription factor): implicated via orthology, IEA based on ERG (Hsa)
- Thsd1 (thrombospondin, type I, domain 1): implicated via orthology, IEA based on THSD1 (Hsa)
- Flt4 (FMS-like tyrosine kinase 4): implicated, TAS (Flt4<Chy>) PMID:11592985
- Vegfc (vascular endothelial growth factor C): implicated, TAS (Vegfc<tm1Ali>) PMID:24590274
- Piezo1 (piezo-type mechanosensitive ion channel component 1): implicated via orthology, IEA based on PIEZO1 (Hsa)
- Calcrl (calcitonin receptor-like): implicated via orthology, IEA based on CALCRL (Hsa)
- Angpt2 (angiopoietin 2): implicated via orthology, IEA based on ANGPT2 (Hsa)
- Celsr1 (cadherin, EGF LAG seven-pass G-type receptor 1): implicated via orthology, IEA based on CELSR1 (Hsa)

Further genes annotated to more specific terms (2):
Ephb4, Gjc2

Disease: hereditary lymphedema
A lymphedema commonly located in legs, caused_by congenital abnormalities in the lymphatic system.
Identifier: DOID:0050580
Synonyms: congenital familial lymphedema; congenital hereditary lymphedema; congenital hereditary lymphedemas; hereditary lymphedemas; PCL; primary congenital lymphedema
Parent terms: is a lymphedema; is a genetic disease
Child terms with annotated genes: hereditary lymphedema IC (1); hereditary lymphedema ID (1); hereditary lymphedema IA (1); central conducting lymphatic anomaly (2)
